Organism: Arabidopsis thaliana
Source: Gene Ontology annotations
Aspect: molecular function
Evidence codes: IBA biological aspect of ancestor; IEA electronic annotation; IPI physical interaction

Genes annotated directly (7):
- AT1G08800 (myosin-binding protein (Protein of unknown function, DUF593)): enables, IPI with XIK PMID:23995081; IPI with XI-I PMID:23995081; IPI with MYA1 PMID:23995081; IEA
- AT1G18990 (myosin-binding protein, putative (Protein of unknown function, DUF593)): enables, IEA
- AT1G70750 (myosin-binding protein (Protein of unknown function, DUF593)): enables, IPI with XIK PMID:23995081; IPI with MYA1 PMID:23995081; IEA
- AT1G74830 (myosin-binding protein, putative (Protein of unknown function, DUF593)): enables, IEA
- AT2G30690 (lateral signaling target-like protein (Protein of unknown function, DUF593)): enables, IEA
- AT5G06560 (myosin-binding protein (Protein of unknown function, DUF593)): enables, IPI with XI-I PMID:23995081; IBA
- AT5G16720 (caldesmon-like protein (Protein of unknown function, DUF593)): enables, IPI with XIK PMID:23995081; IEA

Genes annotated directly: enables, IBA (7):
AT3G54740, AT5G57830, AT4G13160, AT1G18265, AT2G24140, AT4G13630, AT3G11850

Further genes annotated to more specific terms (12):
AT1G30050, AT4G30830, RABC2A, Phox1, WIT1, AT2G30530, DAW1, AT4G02800, AT5G04460, WIT2, ATFP8, AT5G01970

GO term: myosin binding
Binding to a myosin; myosins are any of a superfamily of molecular motor proteins that bind to actin and use the energy of ATP hydrolysis to generate force and movement along actin filaments.
Identifier: GO:0017022
Parent terms: is a cytoskeletal protein binding
Child terms with annotated genes: myosin heavy chain binding (25); myosin II binding (1)
